# PD083494

Organism: Homo sapiens
Source: Probes & Drugs

Targets (4):
- KDR (kinase insert domain receptor): biochemical pActivity 9.3
- LCK (LCK proto-oncogene, Src family tyrosine kinase): biochemical pActivity 7.7
- MET (MET proto-oncogene, receptor tyrosine kinase): biochemical pActivity 6.52
- TEK (TEK receptor tyrosine kinase): biochemical pActivity 6.96
